# glutathione biosynthetic process

Organism: Arabidopsis thaliana
Source: Gene Ontology annotations
Aspect: biological process
Evidence codes: IBA biological aspect of ancestor; IDA direct assay; IEA electronic annotation; IMP mutant phenotype; TAS traceable author statement

The chemical reactions and pathways resulting in the formation of glutathione, the tripeptide glutamylcysteinylglycine, which acts as a coenzyme for some enzymes and as an antioxidant in the protection of sulfhydryl groups in enzymes and other proteins.

Genes annotated directly (2):
- GSH1 (glutamate-cysteine ligase): acts upstream of or within, IDA PMID:15180996; TAS PMID:15610346; IMP PMID:7770518 | involved in, IEA
- GSH2 (glutathione synthetase 2): acts upstream of or within, IDA PMID:15302873 | involved in, IEA; IBA

Identifier: GO:0006750
Synonyms: glutathione anabolism; glutathione biosynthesis; glutathione formation; glutathione synthesis
Parent terms: is a glutathione metabolic process; is a nonribosomal peptide biosynthetic process; is a modified amino acid biosynthetic process; is a sulfur compound biosynthetic process
